Organism: Homo sapiens
Source: miEAA, miRTarBase mature

microRNAs (50):
hsa-miR-4683 hsa-miR-5697 hsa-miR-4533 hsa-miR-7704 hsa-miR-6765-3p hsa-miR-562 hsa-miR-214-5p hsa-miR-455-3p hsa-miR-124-3p hsa-miR-658 hsa-miR-5089-5p hsa-miR-6747-3p hsa-miR-101-5p hsa-miR-6516-5p hsa-miR-8485 hsa-miR-383-3p hsa-miR-1976 hsa-miR-615-5p hsa-miR-6778-3p hsa-miR-6814-5p hsa-miR-1247-3p hsa-miR-7155-5p hsa-miR-6852-5p hsa-miR-6514-3p hsa-miR-590-3p
hsa-miR-6847-3p hsa-miR-6741-5p hsa-miR-7851-3p hsa-miR-6079 hsa-miR-4715-3p hsa-miR-6506-5p hsa-miR-4775 hsa-miR-25-5p hsa-miR-150-5p hsa-miR-6499-3p hsa-miR-6811-3p hsa-miR-7977 hsa-miR-6776-5p hsa-miR-6727-3p hsa-miR-3202 hsa-miR-7846-3p hsa-miR-4772-3p hsa-miR-1227-3p hsa-miR-4722-3p hsa-miR-6086 hsa-miR-4493 hsa-miR-4279 hsa-miR-619-5p hsa-miR-377-5p hsa-miR-4735-5p

microRNA set: NMNAT1
